# microtubule binding

Organism: Homo sapiens
Source: Harmonizome dataset GO Molecular Function Annotations 2023
Set type: molecular function
Association: gene-molecular function associations from curated gene annotations
Measurement: association by literature curation

Interacting selectively and non-covalently with microtubules, filaments composed of tubulin monomers. (Gene Ontology, GO_0008017)

Genes (240):
ABRAXAS1, ABRAXAS2, ALMS1, APC, APC2, ARHGEF2, ARL3, BIRC5, C10orf90, CAMSAP1, CAMSAP2, CAMSAP3, CAPN6, CCDC170, CCDC181, CCDC61, CCDC66, CCDC69, CCDC88A, CCDC88B, CCDC88C, CCSAP, CCSER2, CDK5, CDK5RAP2,
CENPE, CEP290, CEP295, CEP295NL, CEP44, CEP57, CEP57L1, CETN3, CFAP157, CGN, CHP1, CKAP5, CLASP1, CLASP2, CLIP1, CLIP2, CLIP3, CRIPT, DCDC1, DCTN1, DCX, DLGAP5, DNAI7, DNM1, DNM1L,
DNM2, DNM3, DRC4, DRG1, DST, DYNC1I1, EML1, EML2, EML3, EML4, EML5, EML6, ENKD1, EZR, FAM161A, FBXW11, FGF13, FHDC1, FMN1, FMR1, FNTA, FSD1, FTCD, GABARAPL2, GAPDH,
GAS2L1, GAS2L2, GAS2L3, GJB6, GOLGA2, GTSE1, HAUS4, HAUS6, HAUS7, HAUS8, HDAC6, HDGFL3, HOOK1, HOOK2, HOOK3, IRAG2, JMY, KATNA1, KATNB1, KIF12, KIF13A, KIF13B, KIF14, KIF15, KIF16B,
KIF17, KIF18A, KIF18B, KIF19, KIF1A, KIF1B, KIF1C, KIF20A, KIF20B, KIF21A, KIF21B, KIF22, KIF23, KIF25, KIF26A, KIF27, KIF28P, KIF2A, KIF2B, KIF2C, KIF3A, KIF3B, KIF3C, KIF5A, KIF5B,
KIF5C, KIF6, KIF7, KIF9, KIFC1, KIFC2, KIFC3, KNSTRN, KRIT1, LRPPRC, LRRK2, MACF1, MACO1, MAP10, MAP1A, MAP1B, MAP1LC3A, MAP1LC3B, MAP1LC3B2, MAP1S, MAP2, MAP4, MAP4K4, MAP6, MAP6D1,
MAP7D3, MAP9, MAPRE1, MAPRE2, MAPRE3, MAPT, MARK4, MAST1, MAST2, MID1, MID2, MTCL1, MTUS1, MTUS2, MX1, MX2, NAV3, NDE1, NDEL1, NDRG1, NEFH, NEFM, NME8, NUMA1, NUSAP1,
OPA1, PAFAH1B1, PEX14, PLK1, POLB, PRC1, PRNP, PSRC1, RAB11A, RACGAP1, RAE1, RCC2, REEP1, REEP2, REEP3, REEP4, RGS14, RMDN1, RMDN2, RMDN3, RP1, RPS3, S100A8, S100A9, SACK1D,
SAXO1, SAXO2, SAXO6, SBDS, SGIP1, SKA1, SKA2, SPACA9, SPAG5, SPAG6, SPAST, SPATA4, SPC24, SPEF1, SSNA1, STARD9, STIM1, SUN2, SVBP, TBCB, TERF1, TOGARAM1, TOGARAM2, TPGS1, TPPP,
TRPV4, TTBK2, TUBGCP2, TUBGCP3, TUBGCP4, TUBGCP5, TUBGCP6, UBASH3A, UXT, VAPA, VAPB, VASH2, WASL, WHAMM, ZNF207

Link: http://amigo.geneontology.org/amigo/term/GO:0008017
